Organism: Drosophila melanogaster
Source: Gene Ontology annotations
Aspect: biological process
Evidence codes: IMP mutant phenotype

Genes annotated directly (1):
- Rab5 (Rab5): involved in, IMP PMID:19050045

GO term: regulation of vitellogenesis
Any process that modulates the frequency, rate or extent of vitellogenesis.
Identifier: GO:1903186
Synonyms: regulation of yolk production
Parent terms: is a regulation of cellular component organization; is a regulation of multicellular organismal process
Regulates: regulates vitellogenesis
